Gene set: Increased Percent Body Fat/Body Weight MP:0005458
Species: Mus musculus
Database: Enrichr library MGI Mammalian Phenotype Level 4 2024
Set type: genes associated with a phenotype
Resource: http://www.informatics.jax.org/

Genes (52):
a, Adipoq, Adipor1, Adra1b, Adrb3, Alkbh7, Ar, Arl6, Asnsd1, Brs3, Bsx, C1qtnf9, Camk2b, Camkk2, CCL13, Cep19, Clock, Col2a1, Dgki, Drd3, Enho, Foxo1, Ghr, Gpm6a, Gpr12,
Gpr37, Grm8, Htr2c, Il18, Il1r1, Kdm3a, Ldlr, Lep, Lepr, Lrrn3, Mc3r, Mc4r, Mmp14, Ncor2, Nhlh2, Npy1r, Oprm1, Pgap4, Ppargc1a, Prep, Pyy, Rdh16, Retsat, Sat1, Terf2ip,
Wdr11, Zeb1
